GO term: ceramide cholinephosphotransferase activity
Species: Mus musculus
Database: Gene Ontology annotations
Description: Catalysis of the reaction: CDP-choline + ceramide = CMP + H+ + sphingomyelin.
Identifier: GO:0047493
Parent terms: is a phosphotransferase activity, for other substituted phosphate groups
Aspect: molecular function
Evidence codes: IBA biological aspect of ancestor; IEA electronic annotation; ISO sequence orthology; ISS sequence or structural similarity

Genes annotated directly (3):
- Samd8 (sterile alpha motif domain containing 8): enables, IBA
- Sgms1 (sphingomyelin synthase 1): enables, IBA; IEA; ISO; ISS PMID:14685263
- Sgms2 (sphingomyelin synthase 2): enables, IBA; IEA; ISO; ISS PMID:14685263
